Organism: Danio rerio
Source: Alliance of Genome Resources disease annotations
Evidence codes: IEA electronic annotation

Associated genes (75):
- adipoqa (adiponectin, C1Q and collagen domain containing, a): marker via orthology, IEA based on ADIPOQ (Hsa), Adipoq (Rno)
- adipoqb (adiponectin, C1Q and collagen domain containing, b): marker via orthology, IEA based on ADIPOQ (Hsa), Adipoq (Rno)
- ahsgb (alpha 2-HS glycoprotein b): marker via orthology, IEA based on AHSG (Hsa)
- angptl6 (angiopoietin like 6): marker via orthology, IEA based on ANGPTL6 (Hsa)
- apoda.1 (apolipoprotein Da, duplicate 1): marker via orthology, IEA based on APOD (Hsa)
- apoda.2 (apolipoprotein Da, duplicate 2): marker via orthology, IEA based on APOD (Hsa)
- apodb (apolipoprotein Db): marker via orthology, IEA based on APOD (Hsa)
- atp2b1a (ATPase plasma membrane Ca2+ transporting 1a): marker via orthology, IEA based on ATP2B1 (Hsa)
- atp2b1b (ATPase plasma membrane Ca2+ transporting 1b): marker via orthology, IEA based on ATP2B1 (Hsa)
- atp2b2 (ATPase plasma membrane Ca2+ transporting 2): marker via orthology, IEA based on ATP2B2 (Hsa)
- atp2b3a (ATPase plasma membrane Ca2+ transporting 3a): marker via orthology, IEA based on ATP2B3 (Hsa)
- atp2b3b (ATPase plasma membrane Ca2+ transporting 3b): marker via orthology, IEA based on ATP2B3 (Hsa)
- atp2b4 (ATPase plasma membrane Ca2+ transporting 4): marker via orthology, IEA based on ATP2B4 (Hsa)
- bnip3la (BCL2 interacting protein 3 like a): marker via orthology, IEA based on Bnip3l (Rno)
- bnip3lb (BCL2 interacting protein 3 like b): marker via orthology, IEA based on Bnip3l (Rno)
- calb1 (calbindin 1): marker via orthology, IEA based on CALB1 (Hsa)
- ccl38.1 (chemokine (C-C motif) ligand 38, duplicate 1): marker via orthology, IEA based on CCL2 (Hsa)
- ccl38.6 (chemokine (C-C motif) ligand 38, duplicate 6): marker via orthology, IEA based on CCL2 (Hsa)
- cdkal1 (CDKAL1 threonylcarbamoyladenosine tRNA methylthiotransferase): implicated via orthology, IEA based on CDKAL1 (Hsa)
- cyp24a1 (cytochrome P450 family 24 subfamily A member 1): marker via orthology, IEA based on CYP24A1 (Hsa)
- cyp27b1 (cytochrome P450 family 27 subfamily B member 1): marker via orthology, IEA based on CYP27B1 (Hsa)
- cyp2r1 (cytochrome P450 family 2 subfamily R member 1): marker via orthology, IEA based on CYP2R1 (Hsa)
- dcn (decorin): marker via orthology, IEA based on DCN (Hsa)
- gad2 (glutamate decarboxylase 2): implicated via orthology, IEA based on GAD2 (Hsa)
- gck (glucokinase (hexokinase 4)): implicated via orthology, IEA based on GCK (Hsa)
- ggt1a (gamma-glutamyltransferase 1a): marker via orthology, IEA based on GGT1 (Hsa)
- ggt1b (gamma-glutamyltransferase 1b): marker via orthology, IEA based on GGT1 (Hsa)
- gh1 (growth hormone 1): marker via orthology, IEA based on GH1 (Hsa)
- gpx1a (glutathione peroxidase 1a): implicated via orthology, IEA based on Gpx1 (Rno)
- gpx1b (glutathione peroxidase 1b): implicated via orthology, IEA based on Gpx1 (Rno)
- hbba2 (hemoglobin, beta adult 2): implicated via orthology, IEA based on HBB (Hsa)
- hnf1a (HNF1 homeobox a): implicated via orthology, IEA based on HNF1A (Hsa)
- hnf4a (hepatocyte nuclear factor 4, alpha): marker via orthology, IEA based on Hnf4a (Rno) | implicated via orthology, IEA based on HNF4A (Hsa)
- icam3 (intercellular adhesion molecule 3): marker via orthology, IEA based on ICAM1 (Hsa)
- igf1 (insulin like growth factor 1): marker via orthology, IEA based on IGF1 (Hsa)
- igf1ra (insulin like growth factor 1a receptor): marker via orthology, IEA based on Igf1r (Rno)
- igf1rb (insulin like growth factor 1b receptor): marker via orthology, IEA based on Igf1r (Rno)
- igfbp3 (insulin like growth factor binding protein 3): marker via orthology, IEA based on IGFBP3 (Hsa)
- il10 (interleukin 10): marker via orthology, IEA based on IL10 (Hsa)
- il6 (interleukin 6 (interferon, beta 2)): implicated via orthology, IEA based on IL6 (Hsa)
- inhbaa (inhibin subunit beta Aa): marker via orthology, IEA based on INHBA (Hsa)
- inhbab (inhibin subunit beta Ab): marker via orthology, IEA based on INHBA (Hsa)
- ins (preproinsulin): marker via orthology, IEA based on INS (Hsa)
- insb (preproinsulin b): marker via orthology, IEA based on INS (Hsa)
- insra (insulin receptor a): marker via orthology, IEA based on Insr (Rno) | implicated via orthology, IEA based on INSR (Hsa)
- insrb (insulin receptor b): marker via orthology, IEA based on Insr (Rno) | implicated via orthology, IEA based on INSR (Hsa)
- itpr1a (inositol 1,4,5-trisphosphate receptor, type 1a): marker via orthology, IEA based on ITPR1 (Hsa)
- itpr1b (inositol 1,4,5-trisphosphate receptor, type 1b): marker via orthology, IEA based on ITPR1 (Hsa)
- itpr2 (inositol 1,4,5-trisphosphate receptor, type 2): marker via orthology, IEA based on ITPR2 (Hsa)
- itpr3 (inositol 1,4,5-trisphosphate receptor, type 3): marker via orthology, IEA based on ITPR3 (Hsa)
- lepa (leptin a): marker via orthology, IEA based on LEP (Hsa)
- lepb (leptin b): marker via orthology, IEA based on LEP (Hsa)
- lepr (leptin receptor): implicated via orthology, IEA based on Lepr (Mmu)
- lipca (lipase C, hepatic type a): marker via orthology, IEA based on Lipc (Rno)
- met (MET proto-oncogene, receptor tyrosine kinase): implicated via orthology, IEA based on Met (Mmu)
- ogg1 (8-oxoguanine DNA glycosylase): marker via orthology, IEA based on OGG1 (Hsa)
- plat (plasminogen activator, tissue): marker via orthology, IEA based on PLAT (Hsa)
- rbp4 (retinol binding protein 4, plasma): marker via orthology, IEA based on RBP4 (Hsa)
- ryr1a (ryanodine receptor 1a (skeletal)): marker via orthology, IEA based on RYR1 (Hsa)
- ryr1b (ryanodine receptor 1b (skeletal)): marker via orthology, IEA based on RYR1 (Hsa)
- ryr2a (ryanodine receptor 2a (cardiac)): marker via orthology, IEA based on RYR2 (Hsa)
- ryr2b (ryanodine receptor 2b (cardiac)): marker via orthology, IEA based on RYR2 (Hsa)
- ryr3 (ryanodine receptor 3): marker via orthology, IEA based on RYR3 (Hsa)
- si:ch73-236c18.3 (si:ch73-236c18.3): marker via orthology, IEA based on GGT1 (Hsa)
- si:ch73-59p9.2 (si:ch73-59p9.2): marker via orthology, IEA based on GGT1 (Hsa)
- si:dkey-222h21.12 (si:dkey-222h21.12): marker via orthology, IEA based on GGT1 (Hsa)
- smtla (somatolactin alpha): marker via orthology, IEA based on GH1 (Hsa)
- smtlb (somatolactin beta): marker via orthology, IEA based on GH1 (Hsa)
- srrm1 (serine/arginine repetitive matrix 1): marker via orthology, IEA based on SRRM1 (Hsa)
- tcf7l2 (transcription factor 7 like 2): implicated via orthology, IEA based on TCF7L2 (Hsa)
- trpv6 (transient receptor potential cation channel, subfamily V, member 6): marker via orthology, IEA based on TRPV5 (Hsa), TRPV6 (Hsa)
- uts2a (urotensin 2, alpha): implicated via orthology, IEA based on UTS2 (Hsa)
- uts2b (urotensin 2, beta): implicated via orthology, IEA based on UTS2 (Hsa)
- vdra (vitamin D receptor a): marker via orthology, IEA based on VDR (Hsa)
- vdrb (vitamin D receptor b): marker via orthology, IEA based on VDR (Hsa)

Further genes annotated to more specific terms (1):
- dis3l2 (DIS3 like 3'-5' exoribonuclease 2)

Disease: gestational diabetes
A diabetes mellitus that manifests during pregnancy.
Identifier: DOID:11714
Synonyms: GDM; gestational diabetes mellitus; maternal gestational diabetes mellitus; Pregnancy-Induced Diabetes
Parent terms: is a Pregnancy Complications; is a diabetes mellitus
Child terms with annotated genes: Fetal Macrosomia (1)
